Organism: Homo sapiens
Source: Harmonizome dataset DISEASES Text-mining Gene-Disease Association Evidence Scores 2025
Set type: disease
Association: gene-disease associations from automated text-mining of biomedical literature
Measurement: association by text-mining

Genes (21):
PRR16, OTOP1, LHX5, PLXNA2, SOX14, FAU, DRD3, XPO4, LPP, GP5, DRD4, NKX2-3, DRD1, CPZ, ANKK1, TRIM17, SMIM20, HOXA3, A1BG, MAOA, OXT

Gene set: Bestiality
